Neurofibromatosis
Homo sapiens, Harmonizome dataset DisGeNET Gene-Disease Associations

Link: https://www.disgenet.org/browser/0/1/0/C0677781
Set type: disease
Association: gene-disease associations curated from genetic association studies
Measurement: genetic association by data aggregation from genome-wide association and other genetic association studies

Genes (397):
ACKR3, ACTB, ADAP2, ADCY8, ADM, AGO2, AJUBA, AKT1, ALDH1L1, ALK, AMOT, AMPD1, ANPEP, APOB, APOBEC1, APP, APRT, AR, AREG, ASIC2, ATAD5, ATM, ATN1, ATRX, AURKA,
BAP1, BCL11A, BCL2, BCR, BIN2, BIRC5, BLVRB, BMP2, BMPR1A, BRAF, BRCA1, BRCA2, CABIN1, CADM1, CALM1, CALM2, CALM3, CAMP, CAPN5, CCL5, CCN1, CCN2, CCN3, CCN5, CCND1,
CD14, CD19, CD274, CD38, CD44, CDC42, CDK4, CDKN1B, CDKN2A, CEBPD, CEL, CELF1, CFTR, CGA, CHEK2, CHPT1, CIB1, CIC, CITED2, CNNM4, CNTN2, COQ6, COX8A, CRABP2, CREB1,
CRTAC1, CRYBA1, CRYBB2, CRYBB3, CSF3, CTNNB1, CXCL10, CXCL12, CXCR4, CYP19A1, DACH1, DCAF1, DHDDS, DIAPH2, DNAJB7, DNER, DNMT1, DNMT3A, DPYSL2, DUSP1, DUSP6, DUX4, EED, EGF, EGFR,
EIF3C, EIF4EBP1, ELF4, ELK3, ENG, ENO2, EPAS1, EPB41L3, EPCAM, EPHA1, EPHB1, EPHB2, EPO, ERBB2, ERBB4, EREG, ESCO1, ESR1, ETV5, EVI2A, EVI2B, EZR, FAP, FASN, FBLIM1,
FBXW7, FGF23, FGFR1, FH, FHDC1, FLT1, FMR1, FN1, FOLH1, FOXG1, G6PD, GC, GDNF, GFAP, GH1, GHR, GHSR, GLI1, GNA12, GNRH1, GOPC, GRN, GSTP1, HAND1, HARS1,
HGF, HGS, HIPK2, HOXB1, HOXB2, HOXB3, HOXB4, HOXB5, HOXB6, HOXB7, HOXB8, HOXB9, HRAS, HSD17B6, HSF1, IDH1, IDH2, IGF1R, IGLL5, IKBKG, IL10, IL17RA, IL1B, IMMT, INSL4,
IQGAP1, IRAG1, JAK2, KDR, KIAA1549, KIR2DL5A, KIR2DL5B, KIT, KITLG, KMT2C, KMT2D, KRAS, LATS2, LBR, LGALS1, LIF, LIMK1, LIMK2, LRP6, LRRC37A, LRRC37A2, LRRC37A3, LRRC37B, LSM2, LZTR1,
MAF, MAGEB2, MAP2K1, MAP2K2, MAP2K7, MAP3K14, MAPK1, MAPK3, MAPK8, MATN2, MCAM, MDK, MDM2, MEFV, MEN1, METAP2, MEX3D, MFAP1, MGMT, MIB1, MKI67, MLH1, MMP13, MMP8, MN1,
MORC2, MPZ, MRC1, MSC, MSH2, MSH6, MSN, MT-CO2, MTAP, MTOR, MXD1, MYH2, NEDD8, NEFH, NF1, NF2, NFIA, NFIB, NFIC, NFIX, NGF, NGFR, NHS, NME1, NMS,
NPR3, NRAS, NTRK3, OLIG2, OMG, PACC1, PAK1, PAX6, PAX7, PDGFRA, PDLIM5, PEBP1, PGD, PGF, PGR, PICALM, PIK3CA, PIK3CB, PIK3CD, PIK3CG, PKD1, PLAT, PLG, PMP22, PMS2,
PNMT, POMC, POSTN, PRKAR1A, PROM1, PRPF31, PTCH1, PTEN, PTGDS, PTGS2, PTN, PTPA, PTPN11, PTPRC, PTPRJ, PXN, RAC1, RAF1, RASA1, RASA2, RASSF1, RDX, RET, RGS6, RHEB,
RNF135, RNF213, RNMT, RPS6KA1, RPS6KB1, RPTOR, RUNX1, RYR1, S100A1, S100B, SARDH, SAV1, SCN5A, SDHB, SDHC, SDHD, SDS, SEMA3F, SERPINE1, SERPINF2, SGK1, SGSM3, SH3BP2, SHANK3, SHROOM2,
SIRT2, SKI, SLC17A6, SLC5A8, SLC6A2, SLC6A4, SMAD1, SMAD4, SMARCA2, SMARCB1, SMARCE1, SMS, SMUG1, SNAP91, SOCS2, SORD, SOS1, SOX10, SOX9, SPP1, SPRED1, SPRY1, SRC, SRSF5, SRY,
SST, STAT3, SUZ12, SYK, TAFAZZIN, TBL1XR1, TBX1, TCHP, TCP1, TEAD2, TERT, TFPI, TG, TGFB1, THRA, THSD7A, THY1, TIA1, TIAL1, TIMP3, TLK2, TNC, TNF, TNFRSF11B, TNXB,
TOP1, TOP2A, TP53, TPT1, TSC2, TTN, TYK2, UBD, USF1, UTP6, VARS1, VCP, VDR, VEGFA, VEGFB, VHL, VTN, WASF1, WWC1, YAP1, ZHX2, ZMYM2
